Organism: Homo sapiens
Source: ChEA3 tissue library, endocrine glands
Content: genes co-expressed with the factor in samples of this tissue

Co-expressed genes (300):
BCAS4, SEPTIN7P2, PANO1, HNRNPA1P8, GABRA2, RD3, RTKN2, UQCRHL, AC073065.3, SPATA21, CTD-2561J22.1, RP11-430H12.2, ZNF971P, RP11-126O22.1, RP11-344N17.12, FAH, RBMY2FP, MTND4P35, HNRNPA1P42, LLNLF-176F2.1, CTD-2575K13.6, RP11-366M4.15, ATP6V0CP3, RP11-34P13.16, AC002075.4,
RP11-478C6.1, YBX1P10, SLC25A18, YBX1P6, RNF125, LIPC, ERMN, RP11-297L17.6, STX2, SLC6A11, C16orf95, ZUP1, FBXO4, RP11-486A14.1, CELP, TCEA1P2, ZNF493, IGHVII-20-3, RP11-599B13.6, SULT1C4, SLC25A26, TMEM11, MRPS11, KRT1, C1orf105,
C1orf167, CIAO3, DISP3, RP11-804M7.1, TMC1, FTH1P21, GRM1, NUBPL, RP11-175B9.2, KRT18P59, GSTT4, RPS14P8, CCDC197, BTG3, PRDX2P1, WDR17, RADX, PSMD10P2, SLC4A8, BAHD1, LSM8, RP11-291L22.9, AC019109.1, CLLU1, SMYD4,
ZDHHC24, RUVBL1, RP11-100N21.1, FBXO43, MXI1, AAMDC, MRPL12, IGHVII-23-1, CLEC1A, TBC1D27P, MTND1P10, GMPR, RP11-624J6.2, EEF1A1P14, RP11-887P2.3, RPSAP54, GSTO2, THAP2, IZUMO2, ZNF169, EIF5AL1, ZNF90, KLHL35, F2RL3, FTH1P5,
SLX1B, TOGARAM2, DSG3, PFN1P1, SLC6A16, UQCRH, CPS1, C2orf81, HEMGN, RP11-124D2.7, MTREX, POLR2G, MCRIP1, PCDHB16, HSPD1P6, TMEM67, PLXDC1, CHP2, RPF2, RBM28, RPL21P134, ARPC1A, SLC36A2, C1orf50, FNBP1P1,
ANKRA2, ZNF440, RP11-226E21.4, TMEM154, NR5A2, ZNF829, CHRNB4, RAB36, CTB-50E14.5, GCM1, SYT5, MTRNR2L13, SFMBT1, RP11-570G20.1, FAM161A, GNG5, RP11-52B19.10, ZNF713, STRADB, WDR83OS, C14orf39, DDX55, DISP2, TRMT6, SMPD3,
PRKN, SLC13A1, KCNG1, COG4, PIGC, AC016712.1, CRX, ZNF547, RIPPLY3, PPP2R3B, SNCA, GABRA3, SCAND1, MITD1, MTO1, KIF19, CFAP97D1, FBXO7, KIR3DX1, GSR, WNK4, ICOSLG, CICP27, TKFC, IARS2P1,
AC069542.1, CELF5, INGX, PTAFR, HBBP1, ATP7A, SLC27A5, DNAJA4, ZNF529, SPRYD7, FTH1P16, AQP6, RP11-390M11.1, ADH4, ISCA1P1, IQCC, KATNAL2, EDRF1, HSH2D, PCBD2, ISCA1, AP003068.18, CASTOR3P, SLC43A2, NMNAT1,
DHODH, MAPDA, FTLP3, LRRC37A, DNAI7, QRSL1, PRRT3, SLC2A1, PLEKHJ1, RPSAP44, RP11-34P1.1, KCNN1, AC139143.2, TRPM8, BOLA2B, BCL2L15, FAM47E, IDO2, TAF7, AHI1, TAF1A, CAB39, SYT15, SLC25A51, AMD1P4,
GOLGA8R, LYRM7, CACNG8, SELENOK, CTD-3035D6.1, SCAPER, CEP76, AASS, MRPL22, RPL7P44, MARVELD3, DOC2A, C1orf35, GEMIN6, PRDM15, ZNF93, GRK4, SLC24A4, PGAM1P5, SEPTIN1, CA5A, PNPT1, ZNF445, MRPS17, POMC,
CENPI, MEFV, DDX25, ARMH4, LA16C-3G11.7, RPS6KA5, PAM16, MTCO2P12, PIPOX, JSRP1, DCTN6, UBBP4, SDHAF4, TMEM156, CENPL, ABHD18, DNAJC5B, MICU2, ZNF675, GTF2IP13, AC104389.1, TAC4, GYPC, ZNF286A, COA4,
EPN1, ZBTB25, ZNF667, BLVRB, CMC2, KLF3, DRC8, ZNF266, BOLA2, WDR62, GADD45GIP1, CTSW, RP11-64C12.3, TRIP13, IRAG1, POTEG, IGSF6, POLN, SIAH2, METTL2B, MIX23, MAST3, ZNF347, TFIP11, TBC1D17

Transcription factor: ZSCAN12 (zinc finger and SCAN domain containing 12)
